# regulation of mast cell degranulation (GO:0043304)

Organism: Homo sapiens
Source: miEAA, GO Annotations indirect mature

microRNAs (151):
hsa-let-7a-5p, hsa-let-7b-5p, hsa-let-7c-5p, hsa-let-7d-5p, hsa-let-7e-5p, hsa-let-7f-5p, hsa-let-7g-5p, hsa-let-7i-5p, hsa-miR-1-3p, hsa-miR-10b-3p, hsa-miR-1207-5p, hsa-miR-122-5p, hsa-miR-1248, hsa-miR-125b-5p, hsa-miR-1261, hsa-miR-1277-5p, hsa-miR-1304-3p, hsa-miR-1307-3p, hsa-miR-130b-5p, hsa-miR-138-2-3p, hsa-miR-141-3p, hsa-miR-143-5p, hsa-miR-155-5p, hsa-miR-17-5p, hsa-miR-187-5p,
hsa-miR-190a-3p, hsa-miR-196a-5p, hsa-miR-200a-3p, hsa-miR-204-5p, hsa-miR-205-3p, hsa-miR-205-5p, hsa-miR-20a-5p, hsa-miR-211-5p, hsa-miR-218-1-3p, hsa-miR-221-3p, hsa-miR-222-3p, hsa-miR-2276-3p, hsa-miR-2276-5p, hsa-miR-26a-2-3p, hsa-miR-26a-5p, hsa-miR-26b-5p, hsa-miR-3122, hsa-miR-3125, hsa-miR-3135b, hsa-miR-3148, hsa-miR-3180-5p, hsa-miR-32-3p, hsa-miR-320a-3p, hsa-miR-335-5p, hsa-miR-33a-5p,
hsa-miR-33b-5p, hsa-miR-3613-3p, hsa-miR-3652, hsa-miR-365a-3p, hsa-miR-365b-3p, hsa-miR-3674, hsa-miR-3680-3p, hsa-miR-3692-5p, hsa-miR-374a-5p, hsa-miR-374b-5p, hsa-miR-3913-5p, hsa-miR-3916, hsa-miR-3927-3p, hsa-miR-4278, hsa-miR-4284, hsa-miR-4287, hsa-miR-4297, hsa-miR-4326, hsa-miR-4330, hsa-miR-4430, hsa-miR-4449, hsa-miR-4451, hsa-miR-4458, hsa-miR-4469, hsa-miR-4480,
hsa-miR-4500, hsa-miR-4503, hsa-miR-450a-1-3p, hsa-miR-450b-5p, hsa-miR-4635, hsa-miR-4638-5p, hsa-miR-4639-3p, hsa-miR-4643, hsa-miR-466, hsa-miR-4668-5p, hsa-miR-4685-3p, hsa-miR-4686, hsa-miR-4691-5p, hsa-miR-4696, hsa-miR-4716-3p, hsa-miR-4731-3p, hsa-miR-4736, hsa-miR-4763-3p, hsa-miR-4778-3p, hsa-miR-4789-3p, hsa-miR-4790-3p, hsa-miR-4801, hsa-miR-5011-5p, hsa-miR-504-3p, hsa-miR-507,
hsa-miR-526b-5p, hsa-miR-532-5p, hsa-miR-548c-3p, hsa-miR-548v, hsa-miR-557, hsa-miR-5581-5p, hsa-miR-5585-3p, hsa-miR-564, hsa-miR-5693, hsa-miR-5698, hsa-miR-582-3p, hsa-miR-607, hsa-miR-6071, hsa-miR-625-5p, hsa-miR-628-5p, hsa-miR-642a-5p, hsa-miR-6499-3p, hsa-miR-6507-5p, hsa-miR-6513-5p, hsa-miR-665, hsa-miR-6732-5p, hsa-miR-6741-3p, hsa-miR-6749-3p, hsa-miR-6780a-3p, hsa-miR-6789-3p,
hsa-miR-6792-3p, hsa-miR-6792-5p, hsa-miR-6794-3p, hsa-miR-6794-5p, hsa-miR-6795-3p, hsa-miR-6805-5p, hsa-miR-6826-3p, hsa-miR-6831-5p, hsa-miR-6832-3p, hsa-miR-6859-5p, hsa-miR-6867-3p, hsa-miR-6875-3p, hsa-miR-6881-3p, hsa-miR-6882-3p, hsa-miR-6887-3p, hsa-miR-6890-3p, hsa-miR-6892-3p, hsa-miR-7111-3p, hsa-miR-7113-3p, hsa-miR-7150, hsa-miR-7844-5p, hsa-miR-877-3p, hsa-miR-877-5p, hsa-miR-891a-3p, hsa-miR-93-3p,
hsa-miR-98-5p
